Experiment (factor, PMID, method, cell type, species): STAT3 22323479 CHIPSEQ MACROPHAGE MOUSE
Species: Mus musculus (genes given as human orthologs)
Database: ChEA3, literature ChIP-seq library
Content: genes bound by the factor in one published ChIP-seq study

Putative targets (34):
- PDE4D (phosphodiesterase 4D)
- CCNI (cyclin I)
- BCL3 (BCL3 transcription coactivator)
- SCARB1 (scavenger receptor class B member 1)
- PPP1R3B (protein phosphatase 1 regulatory subunit 3B)
- RIN3 (Ras and Rab interactor 3)
- PIK3R1 (phosphoinositide-3-kinase regulatory subunit 1)
- SOCS3 (suppressor of cytokine signaling 3)
- DSEL (dermatan sulfate epimerase like)
- RPTOR (regulatory associated protein of MTOR complex 1)
- SEMA4C (semaphorin 4C)
- CSRP2 (cysteine and glycine rich protein 2)
- SH3BP4 (SH3 domain binding protein 4)
- EPS15 (epidermal growth factor receptor pathway substrate 15)
- SCYL2 (SCY1 like pseudokinase 2)
- TUT1 (terminal uridylyl transferase 1, U6 snRNA-specific)
- ZNF496 (zinc finger protein 496)
- STAT3 (signal transducer and activator of transcription 3)
- CEBPA (CCAAT enhancer binding protein alpha)
- MCM3 (minichromosome maintenance complex component 3)
- NBAS (NBAS subunit of NRZ tethering complex)
- MRPS2 (mitochondrial ribosomal protein S2)
- DIP2C (DIP2 acetate--CoA ligase C (putative))
- EAPP (E2F associated phosphoprotein)
- CHD9 (chromodomain helicase DNA binding protein 9)
- PPP1R12A (protein phosphatase 1 regulatory subunit 12A)
- PSMB6 (proteasome 20S subunit beta 6)
- CRIP1 (cysteine rich protein 1)
- USP32 (ubiquitin specific peptidase 32)
- AIG1 (androgen induced 1)
- VMP1 (vacuole membrane protein 1)
- CCDC59 (coiled-coil domain containing 59)
- DUSP18 (dual specificity phosphatase 18)
- CRY1 (cryptochrome circadian regulator 1)
